# ICK

Organism: Homo sapiens
Source: miEAA, miRTarBase mature

microRNAs (32):
- hsa-miR-101-3p
- hsa-miR-192-5p
- hsa-miR-205-3p
- hsa-miR-205-5p
- hsa-miR-215-5p
- hsa-miR-27a-3p
- hsa-miR-27b-3p
- hsa-miR-3136-5p
- hsa-miR-3152-3p
- hsa-miR-3154
- hsa-miR-3179
- hsa-miR-3919
- hsa-miR-3942-3p
- hsa-miR-4310
- hsa-miR-4439
- hsa-miR-449c-3p
- hsa-miR-4756-3p
- hsa-miR-4760-3p
- hsa-miR-513a-5p
- hsa-miR-548c-3p
- hsa-miR-6077
- hsa-miR-6516-3p
- hsa-miR-6715a-3p
- hsa-miR-6715b-3p
- hsa-miR-6770-5p
- hsa-miR-6825-5p
- hsa-miR-7106-5p
- hsa-miR-7157-5p
- hsa-miR-766-5p
- hsa-miR-8086
- hsa-miR-892a
- hsa-miR-943
